positive regulation of telomere maintenance via telomerase
Rattus norvegicus, Gene Ontology annotations

Any process that activates or increases the frequency, rate or extent of the addition of telomeric repeats by telomerase.

Identifier: GO:0032212
Synonyms: up regulation of telomere maintenance via telomerase activity; up-regulation of telomere maintenance via telomerase activity; upregulation of telomere maintenance via telomerase activity
Parent terms: is a regulation of telomere maintenance via telomerase; is a positive regulation of telomere maintenance via telomere lengthening; is a positive regulation of DNA biosynthetic process
Regulates: positively regulates telomere maintenance via telomerase
Aspect: biological process
Evidence codes: IEA electronic annotation; IMP mutant phenotype; ISO sequence orthology

Genes annotated directly (5):
- Dkc1 (dyskerin pseudouridine synthase 1): acts upstream of, ISO | acts upstream of or within, ISO
- Fbxo4 (F-box protein 4): involved in, IEA; ISO
- Parn (poly(A)-specific ribonuclease): involved in, IEA; ISO
- Terc (telomerase RNA component): acts upstream of or within, ISO
- Gch1 (GTP cyclohydrolase 1): involved in, IMP PMID:30690003

Genes annotated directly: acts upstream of, ISO (12):
Cct7, Hnrnpd, Naf1, Cct4, Cct8, Wrap53, Tcp1, Cct3, Ctnnb1, Cct5, Cct2, Cct6a

Genes annotated directly: involved in, ISO (6):
Atm, Ptges3, Tnks, Hnrnpa1, Pot1, Atr
